Relations of Homo sapiens PKD2L2 in curated interaction databases, through Pathway Commons

PKD2L2 interacts with CCPG1 (IntAct/BioGRID) [PMID 28514442, 33961781]; DNAJB9 (BioGRID) [PMID 33961781]; GRAMD1A (BioGRID) [PMID 33961781]; ITPR3 (BioGRID) [PMID 33961781]; PKD2 (IntAct/BioGRID) [PMID 28514442, 33961781]; SEMG1 (BioGRID) [PMID 33961781]; SERPINB3 (IntAct/BioGRID) [PMID 28514442]; SERPINB4 (IntAct/BioGRID) [PMID 28514442]; TRPM4 (BioGRID) [PMID 33961781]; TRPM7 (BioGRID) [PMID 33961781].